# abnormal cartilage development

Organism: Mus musculus (genes given as human orthologs)
Source: Harmonizome dataset MPO Gene-Phenotype Associations
Set type: phenotype
Association: gene-phenotype associations from phenotyping studies of knockout mice
Measurement: association by various assays depending on phenotype

anomaly in the formation of the nonvascular, resilient, flexible connective tissue found primarily in joints, walls of the thorax, and tubular structures, but which also comprises most of the skeleton in early fetal life (Mammalian Phenotype Ontology, MP_0000164)

Genes (128):
- IDUA (alpha-L-iduronidase)
- MITF (melanocyte inducing transcription factor)
- CAV1 (caveolin 1)
- DMP1 (dentin matrix acidic phosphoprotein 1)
- GDF5 (growth differentiation factor 5)
- PIGA (phosphatidylinositol glycan anchor biosynthesis class A)
- DYM (dymeclin)
- IFT80 (intraflagellar transport 80)
- GALNS (galactosamine (N-acetyl)-6-sulfatase)
- NPPC (natriuretic peptide C)
- NLRP3 (NLR family pyrin domain containing 3)
- MED31 (mediator complex subunit 31)
- DUSP6 (dual specificity phosphatase 6)
- PRKCD (protein kinase C delta)
- SHH (sonic hedgehog signaling molecule)
- COL27A1 (collagen type XXVII alpha 1 chain)
- SMARCAL1 (SNF2 related chromatin remodeling annealing helicase 1)
- ITGA10 (integrin subunit alpha 10)
- SIK3 (SIK family kinase 3)
- NELL1 (neural EGFL like 1)
- FGF23 (fibroblast growth factor 23)
- EXT1 (exostosin glycosyltransferase 1)
- CSF1R (colony stimulating factor 1 receptor)
- CACNA1H (calcium voltage-gated channel subunit alpha1 H)
- CCN2 (cellular communication network factor 2)
- CCN3 (cellular communication network factor 3)
- CREB3L2 (cAMP responsive element binding protein 3 like 2)
- BMPR1B (bone morphogenetic protein receptor type 1B)
- SLC35D1 (solute carrier family 35 member D1)
- RUNX2 (RUNX family transcription factor 2)
- CHAD (chondroadherin)
- IGF1 (insulin like growth factor 1)
- NFIX (nuclear factor I X)
- COL2A1 (collagen type II alpha 1 chain)
- TWSG1 (twisted gastrulation BMP signaling modulator 1)
- PC (pyruvate carboxylase)
- COMP (cartilage oligomeric matrix protein)
- CHSY1 (chondroitin sulfate synthase 1)
- VDR (vitamin D receptor)
- FGF21 (fibroblast growth factor 21)
- TBX6 (T-box transcription factor 6)
- FGFR2 (fibroblast growth factor receptor 2)
- BMP5 (bone morphogenetic protein 5)
- MEX3C (mex-3 RNA binding family member C)
- PTH1R (parathyroid hormone 1 receptor)
- MMP14 (matrix metallopeptidase 14)
- FGFR1 (fibroblast growth factor receptor 1)
- SOX9 (SRY-box transcription factor 9)
- EGR2 (early growth response 2)
- MIA3 (MIA SH3 domain ER export factor 3)
- PRKG2 (protein kinase cGMP-dependent 2)
- RGS10 (regulator of G protein signaling 10)
- HOXA2 (homeobox A2)
- BMPER (BMP binding endothelial regulator)
- OPA3 (outer mitochondrial membrane lipid metabolism regulator OPA3)
- LEP (leptin)
- MATN3 (matrilin 3)
- PEX7 (peroxisomal biogenesis factor 7)
- EVC (EvC ciliary complex subunit 1)
- LGALS3 (galectin 3)
- PKDCC (protein kinase domain containing, cytoplasmic)
- EVC2 (EvC ciliary complex subunit 2)
- NKX3-2 (NK3 homeobox 2)
- FGF18 (fibroblast growth factor 18)
- FGFR3 (fibroblast growth factor receptor 3)
- COL12A1 (collagen type XII alpha 1 chain)
- CHST11 (carbohydrate sulfotransferase 11)
- TGFBR1 (transforming growth factor beta receptor 1)
- SLC26A2 (solute carrier family 26 member 2)
- CSF1 (colony stimulating factor 1)
- XYLT1 (xylosyltransferase 1)
- SNAP25 (synaptosome associated protein 25)
- FOS (Fos proto-oncogene, AP-1 transcription factor subunit)
- PTH (parathyroid hormone)
- PHEX (phosphate regulating endopeptidase X-linked)
- LTBP3 (latent transforming growth factor beta binding protein 3)
- HES7 (hes family bHLH transcription factor 7)
- SLC39A13 (solute carrier family 39 member 13)
- COL10A1 (collagen type X alpha 1 chain)
- ENPP1 (ectonucleotide pyrophosphatase/phosphodiesterase 1)
- SMAD3 (SMAD family member 3)
- ACP5 (acid phosphatase 5, tartrate resistant)
- PKD1 (polycystin 1, transient receptor potential channel interacting)
- MIR140 (microRNA 140)
- ROR2 (ROR family WNT receptor 2)
- SPRED2 (sprouty related EVH1 domain containing 2)
- LMX1B (LIM homeobox transcription factor 1 beta)
- IRS1 (insulin receptor substrate 1)
- FOSL2 (FOS like 2, AP-1 transcription factor subunit)
- NCDN (neurochondrin)
- THRB (thyroid hormone receptor beta)
- THRA (thyroid hormone receptor alpha)
- PRRX1 (paired related homeobox 1)
- NPR3 (natriuretic peptide receptor 3)
- COL11A1 (collagen type XI alpha 1 chain)
- PITX1 (paired like homeodomain 1)
- MMP9 (matrix metallopeptidase 9)
- PAPSS2 (3'-phosphoadenosine 5'-phosphosulfate synthase 2)
- FOXC1 (forkhead box C1)
- HDAC4 (histone deacetylase 4)
- TNFRSF11A (TNF receptor superfamily member 11a)
- CASR (calcium sensing receptor)
- MMP13 (matrix metallopeptidase 13)
- MGP (matrix Gla protein)
- GHR (growth hormone receptor)
- HAPLN1 (hyaluronan and proteoglycan link protein 1)
- TACC3 (transforming acidic coiled-coil containing protein 3)
- CNN1 (calponin 1)
- HHAT (hedgehog acyltransferase)
- ACAN (aggrecan)
- PAX1 (paired box 1)
- PTHLH (parathyroid hormone like hormone)
- CLEC3B (C-type lectin domain family 3 member B)
- NPR2 (natriuretic peptide receptor 2)
- KAT6B (lysine acetyltransferase 6B)
- MSX2 (msh homeobox 2)
- HSPG2 (heparan sulfate proteoglycan 2)
- IHH (Indian hedgehog signaling molecule)
- TCIRG1 (T cell immune regulator 1, ATPase H+ transporting V0 subunit a3)
- GGT1 (gamma-glutamyltransferase 1)
- SMPD3 (sphingomyelin phosphodiesterase 3)
- KIAA1217 (KIAA1217)
- CSGALNACT1 (chondroitin sulfate N-acetylgalactosaminyltransferase 1)
- NABP2 (nucleic acid binding protein 2)
- G6PC1 (glucose-6-phosphatase catalytic subunit 1)
- TNFSF11 (TNF superfamily member 11)
- BPNT2 (3'(2'), 5'-bisphosphate nucleotidase 2)
- IGF2 (insulin like growth factor 2)

Link: http://www.informatics.jax.org/searches/Phat.cgi?id=MP:0000164
